Organism: Caenorhabditis elegans
Source: WormEnrichr library Coexpression Predicted GO Molecular Function 2018
Set type: genes predicted for the term from their co-expression with genes already linked to it

Genes (93):
pgp-11 mef-2 camt-1 gpa-3 unc-13 sbt-1 flp-18 F21D12.3 cest-26 glna-3 cal-2 unc-14 plc-1 flp-11 seb-3 dlk-1 sod-4 odr-10 abts-3 srp-6 kcnl-2 tpa-1 Y92H12A.2 tat-2 tax-6
dop-5 mgl-3 C04E12.4 flp-9 dop-1 trk-1 obr-2 C27A7.5 swt-1 mctp-1 pept-3 shl-1 cex-2 slo-2 gem-1 gpcp-1 ncx-4 ccch-1 lgc-50 Y4C6B.2 jun-1 tom-1 marc-5 tig-2 nac-3
pde-1 glna-1 fbxl-1 snt-5 scd-2 tps-1 unc-36 aat-5 ztf-17 twk-7 kcc-2 Y43C5A.3 R07E3.1 cyp-33C7 C38C3.4 unc-9 klp-4 mgl-2 B0303.11 fut-1 saeg-1 slc-36.5 kvs-3 C09D4.1 C01C4.3
pde-4 pdfr-1 cal-4 abt-2 Y70G10A.3 prdh-1 klu-2 prk-1 avr-15 exp-2 pef-1 shw-1 sma-10 npr-28 dop-2 hecw-1 gpa-7 ckr-2

Gene set: anion:anion antiporter activity (GO:0015301)
